# glycosylceramide flippase activity

Organism: Macaca mulatta
Source: Gene Ontology annotations
Aspect: molecular function
Evidence codes: IEA electronic annotation

Catalysis of the movement of glycosylceramide from the exoplasmic to the cytosolic leaflet of a membrane, using energy from the hydrolysis of ATP. Glycosylceramides are ceramides containing a functional group derived from a sugar.

Genes annotated directly (3):
- ATP10A (ATPase phospholipid transporting 10A (putative)): enables, IEA
- ATP10B (ATPase phospholipid transporting 10B (putative)): enables, IEA
- ATP10D (ATPase phospholipid transporting 10D (putative)): enables, IEA

Identifier: GO:0140351
Synonyms: glycoceramide flippase activity; glycosylceramide flippase activity (exoplasmic to cytosolic leaflet)
Parent terms: is a sphingolipid intramembrane carrier activity; is a flippase activity
